Organism: Homo sapiens
Source: MSigDB 2026.2.Hs, WikiPathways

Members (48):
ACD, ENSG00000274559, H2AB1, H2AC14, H2AC18, H2AC20, H2AC6, H2AC7, H2AC8, H2AJ, H2AX, H2AZ1, H2AZ2, H2BC1, H2BC11, H2BC12, H2BC12L, H2BC13, H2BC14, H2BC15, H2BC17, H2BC21, H2BC26, H2BC3, H2BC4,
H2BC5, H2BC9, H3-4, H4C1, H4C11, H4C12, H4C13, H4C14, H4C15, H4C16, H4C2, H4C3, H4C4, H4C5, H4C6, H4C8, H4C9, POT1, TERF1, TERF2, TERF2IP, TINF2, TPP1

Gene list: WP_TELOMERE_END_PACKAGING_AND_NEURODEVELOPMENTAL_DISORDERS
Telomere end packaging and neurodevelopmental disorders
Exact source: WP5567
